Organism: Candida albicans SC5314
Source: Gene Ontology annotations
Aspect: biological process
Evidence codes: IBA biological aspect of ancestor

Genes annotated directly (1):
- QDR3 (Qdr3p): involved in, IBA

GO term: intracellular polyamine homeostasis
A homeostatic process involved in the maintenance of a steady state level of polyamine within a cell.
Identifier: GO:0010509
Parent terms: is a intracellular chemical homeostasis
